Organism: Homo sapiens
Source: ChEA3, ENCODE ChIP-seq library
Content: genes bound by the factor in one ENCODE ChIP-seq experiment

Putative targets (996):
RBPJ CUL5 CGRRF1 DRC4 CLDN4 MRTFB SLC25A4 FRA10AC1 ZNF136 SVIP ANKHD1-EIF4EBP3 TMEM107 RPTOR VDAC3 METTL2B INO80C SMG7 TMEM127 RPL27A RNF19A STRIP1 DBF4B FUBP1 NDUFA7 COX5A
RPL26 POLR3D ERICH6 RPL37 LTV1 CHIC2 PABIR1 TOR1A ASH2L SPC25 PHF5A RNF167 FBXO24 SUGP1 THAP2 GCA MRPL12 RAD9B HSPD1 H2BC12 CAMK2D POR CDC26 EP400 TMEM18
GNL3L RBM15 HNRNPH3 TRMT13 MINK1 PUF60 CIP2A POLR1C GGH H1-10-AS1 TPR RBM4B DIS3 RGS5 GSPT1 ATAD2B ABCA15P RND3 PCBD2 RNU12 RPS7 ATP5MC1 BCLAF1 HSPE1 GPBP1
BCS1L TAF7 LIN37 THAP7 CARM1 ZNF425 MIR4515 BANP NOC3L ZNF566 MIR1539 ANKHD1 SEPTIN7 TXNL1 RELCH NOA1 LRRC59 CHERP HIGD2A RNF216 UBB ZFP91 CHST12 DCAF10 RPS19
TRIM37 RAB33B ULK2 ATF2 KLHL27 TMEM183BP DDHD2 RPS15A RO60 KCTD11 CUL3 PLD2 ALG9 KAT6A RMI1 SMARCD2 STAT1 COPS6 ATP1A1-AS1 NUP133 TRRAP ANAPC4 TMEM209 GLCE WDR6
SNHG12 POFUT3 ERLIN1 PDE12 AGL PRKAB1 RNU11 CREBL2 ACCS HOOK2 NECAP1 YY1 PGLS STK38L AFG3L1P BDNF-AS EXOSC10 TRAPPC8 PLOD2 MRPL52 ADM MYO19 SLC15A4 NDUFB6 PUM3
SETDB2 PSMB2 HIBADH PRDM4 CCNC PPOX SNRPC SCAMP3 EDEM3 SAP18 NFAT5 CEBPB SLC12A2 PIGL EIF2AK2 MSRA GINS1 GSK3A ADSS2 VIRMA RPS15 GSTCD TMEM65 TMEM79 NRBF2
SRFBP1 GRWD1 FASTKD2 SMG7-AS1 MIR663A ARPC4 POLE3 ARPC1A LSM3 POLE OPA1 FGFR1OP2 CRYZL1 DENR OR51B5 TMEM11 STYXL1 MIR1538 ILK CDC20 RPL12 NMRAL1 PACS2 MTAP CAPN7
CTNNB1 CHPF LUC7L2 SPDL1 TMCO1 CDK12 IFT80 ETF1 HNRNPM MET SNRNP70 KIN SNX5 EEF1A1 CENPS RPS28 ARL5A GET4 RAPGEF6 ASNSD1 ATMIN SRRT HIBCH NAT10 SKA3
KEAP1 PCM1 PTPMT1 STK11IP ATF7 CAPNS1 ID1 PIH1D1 PMF1-BGLAP C8G PABPC4 RBM26 NSRP1 ENO4 PXMP2 ZNF341 THAP7-AS1 FDPS AGA RNF123 SEC61A1 ALKBH4 CWF19L1 RIBC1 IDH3G
TROAP H2BC4 STX8 GPHN TRPC4AP GTF2B GMFB TP53 MARCHF7 POLR2L TSPYL4 GTF2A1 TRAF3IP2-AS1 MDH1B DGCR8 INO80 NAA38 FNTA NOCT SRSF10 CUL9 SNAPC3 TCTA ZNF559-ZNF177 MAU2
MED22 BNIP1 EIF5 MRPL24 POLR2E RPL7A WDR19 PLS1 INKA2 SEC63 ZKSCAN2 USP53 RPL23 DNAJC27 DHX37 FLAD1 ZNF770 SREK1 LNPEP GPATCH3 RAD51 MED18 RPL23A PIKFYVE NUP214
CIAPIN1 CIPC QRICH1 ANKZF1 ETFA PAXBP1 INTS4 CNP UTP18 ZNF142 HSBP1 NOP58 USP47 AURKAIP1 CPSF4 PPP1R15B POLR2I AKAP1 PWWP2A CPSF1 ACBD5 VPS33A SH3GL1 BZW1 HERC1
RBM26-AS1 ZDHHC5 SSR4 H4C2 ALDH16A1 DDX42 SEC23IP MDC1 MICOS10 SMG8 WDR12 INTS13 LRTOMT CYB5D1 PIGN H2BC13 MRPS7 SEPTIN10 DDX19A NME1 MAP3K7 GATAD2B ANKRD13C CC2D1A IFT38
TAB3 TMEM101 TBC1D5 RPS11 EIF1B STAT3 ANKFY1 ANKRD54 TTC14 FKBPL H2AC6 CELF1 PUM1 DMXL1 ZNF236 DUSP6 YJU2 AP4E1 LYSMD1 CAB39L HSPH1 SCAMP5 SLC1A5 SMC1A MRPL57
SLC35B4 EIF1AD SNX17 CEP350 CCNJ TFIP11 KLHL12 DNAJA3 ADPGK UPF3A JOSD2 MBTPS1 SRSF5 MICU2 MIR4734 RCC1 PSMD3 MPI ZNF398 ARHGAP29 TXNDC9 ZRANB3 AP2S1 AP1S1 TAF1D
COX15 RPPH1 UTP3 PURA DGUOK MAPK14 CPSF3 UBALD1 MAD1L1 KIF18B INTS6 CNTROB RPS9 H2AC12 ECHS1 MIR4470 PSPH SLC38A12 YOD1 IREB2 FAM135A TERF2 STRADA MAP2K2 MTCH2
PELP1 NMD3 HES1 FTO TRAPPC1 ATR HMBOX1 ABHD11 ACADSB SEC22C EIF4A3 ATP6V1H EEF1AKMT2 DCAF16 HELQ INTS9 NFYC SF1 NOP16 TSFM MTRF1L MAPKAPK5 PHF23 TBCB RRAGA
CEP295 REV3L GGA1 MIR3184 SLC12A2-DT PAK1IP1 HNRNPK PPP1R12A FUNDC1 FBXW5 PPRC1 EXOC8 ZFP91-CNTF CTNNA1 POLR2B ZBTB25 CDC5L ZBED11 PPM1G BANF1 H1-10 KBTBD7 SLC25A11 CD2AP PSMD9
SNHG3 HDAC6 BSDC1 ABCC10 RELA GOLM2 MTMR14 PMF1 EFHC1 MTF2 SCAF11 RPL17 PBK RAMAC ZNF317 CAND1 CCDC142 ZNF416 RMND1 POP7 RPS12 ANKRD49 COPB1 DDIT4 UCHL5
NFATC3 DCAF6 CHRAC1 BOD1L1 DCAF8 H4C1 U2SURP FUS METTL16 UGGT1 SAMD8 GIN1 TTI2 GOLGA1 MRPS18C RSRC2 RPL41 CHMP1A RAF1 NCAPG DNAJB4 COX6C SSBP2 WDR77 MIR4651
MALAT1 GOLT1A UPF3B ABI1 FZD6 MIR320A ZZZ3 NKRF BCAS3 RICTOR AMDHD2 SMG5 OSGIN1 INTS12 ZKSCAN5 PFKFB2 SMARCAL1 MIR4530 H4C4 UBC NOL9 RBM39 SRRM1 IMP3 ITGB1BP1
RAD54L CACYBP ANKRD13C-DT PTPN4 SPA17 FADD RPL38 EEF1G H2AC11 CCT6A DHFR2 GLI4 PTCD1 NUF2 CHURC1 EIF2B4 STK26 RPL22 VPS29 CAMK2G FASTKD1 PPIL3 ZNF500 KAZALD1 MBLAC2
SNORA78 SAR1A CLPB ESRP1 EPN3 MTMR10 UBE2D2 H4C3 NUMA1 POLG NANP UBOX5 ATF4 NUDT19 CCAR2 AGO3 BUD13 CIAO1 SACM1L ADAT1 GARS1 H1-0 KNL1 CCT8 H3C2
IKZF5 LYRM7 EIF4A2 MAK16 SNORA57 KPNA6 BTBD1 GCLC SCRIB SNHG5 ICMT H2AC21 NCOA4 TTC31 NHP2 RC3H2 PA2G4 TIPIN UEVLD LSM14A CUL2 NDUFS7 TADA3 ZC3H10 TIMM10
UTP23 TARDBP PIBF1 TRIM25 MIR933 MOB1A GGNBP2 THOC6 CHURC1-FNTB KIAA1191 MAGOHB DCTN2 ATE1 TMEM183A NDUFA11 MYSM1 H3C10 PSMD5 CARF NKTR HPD HSPA4 PPP1R15A BAX SSR1
ZNF512B FAM76A ERLIN2 RPS3A ZNF286A ARPC4-TTLL3 NAT9 PSMD2 KIF27 ZW10 H4C5 PCID2 WRNIP1 TTLL11 SMNDC1 SCARNA2 DDX41 THAP4 EIF2B5 HSPE1-MOB4 PALS1 CNNM2 SMC1B KBTBD6 SCNM1
WDR44 NR1H2 CENPS-CORT RPP38 SRSF2 TSPYL1 ATP5PB CENPC GMPPA CUL4A POLR3G CHMP4A NAA35 COX7B EIF5B RPGRIP1L CREBZF MED1 ZNF559 RPL7 ANKRD17 RPS20 SLC25A28 RACGAP1 SLC39A9
LRCH4 EIF1B-AS1 TMSB10 WDR43 NIF3L1 FNTB ECI1 NME1-NME2 RPL10A VRK1 SASS6 DNAJB12 NUP43 RPS2 NACC1 MRE11 MTMR8 PPP6C HELLS RPL24 SECISBP2L VMP1 SNHG9 TGOLN2 DSE
TUBGCP5 ZNF302 CCDC47 GSTO2 SUV39H1 ARFGEF1 NBAS FSIP1 PDRG1 SRP19 WDR59 MIR3143 ESF1 SHPRH THAP1 NPM1 TMED7-TICAM2 NOLC1 DHPS H2BC11 COX11 GPN3 RSL24D1 MBTD1 LDHA
H2AC4 BUB1B MRPS14 ACO2 PPP4R3B MIR658 GRK4 PRXL2A TDRD7 SLC25A39 GDI2 STRN H2AC20 COPB2 PRR14L CUEDC2 SMARCA5 AKAP11 RNPC3 UBXN4 DGAT1 DYNLT2B ZNF850 RIBC2 SOWAHC
AP3S1 LRRC28 GRB2 THADA FRG1 PARP2 PIGW COQ9 POLDIP3 ATG4B CSKMT ULBP3 TMED2 MRPS23 COASY H3C1 MTPAP MIR4523 SNRPG LRWD1 UBR3 EXOSC6 PTRH2 AHSA1 CRYZ
CCNH NDUFA9 EMD ZNF224 NUDT2 BPTF ERH MAD2L1 ERGIC2 KPNA2 UBE2Z PPCDC ALG6 HMOX2 ERCC6L2-AS1 ZNF414 WDR73 METAP2 UROD PRPF4 SMARCC1 LRSAM1 ASB3 EHD1 SDAD1
JUNB DRG1 EXOSC4 TRMT1 FASTKD5 PKIG NPTN WDR27 MDH2 DHDDS COL6A4P1 ADIPOR1 VPS28 ATAD3A UBAP2L CCNL1 MCTS1 TFRC ATP5F1C HASPIN TYW3 SMC4 OFD1 BTBD10 XPC
PHB1 NSUN3 CENPBD1P MMS22L DARS1 DCAF11 NUP93 SMC5 DDX18 H2AC13 DNAJC27-AS1 CHAF1A PEX14 RHOA TMED7 ATG12 AGBL3 LIN7C CHUK CLPTM1 LPXN DCAF13 MRPL44 NOP14 ATF6
CENPB CCDC85B DNAAF11 MIR3193 SMARCAD1 TUBGCP6 ASPH ARF3 CCT5 CARMIL1 TTC32 VTA1 SCAND2P LAMTOR2 USP32 ZNF839 CLUH DCAF12 SUPT5H PCMTD1 CYC1 ELOC MYBL1 TRIB1 DIDO1
SPTY2D1 DNTTIP2 KNTC1 DBR1 PUS1 RSBN1 YIPF3 CHMP6 COMMD1 COPS3 USP24 ATPSCKMT NDUFV1 MED23 CNPY2 CALM1 TMEM198 MIR3678 HCFC1R1 ZDHHC4 DFFA TRA2A WASHC4 PPM1D OLMALINC
NUP107 SFR1 PDP1 DDX20 YTHDF2 PIK3R2 ZNF276 DZIP3 PPP1R2 PEBP1 SURF6 CUTC PTGES3 GALE NUCLEOLIN ATG9A CSDE1 TRAPPC2 MTERF1 NOL11 UBXN1 MTHFD1 TERC KIF24 GPR19
MIR378D2 FUNDC2 MIR423 TIMM22 PTGR2 CCNT1 CLP1 RNU4ATAC KDM1A SERBP1 XTBD1 ASXL1 PTPN1 UHRF2 LAMP1 RFC3 TSPAN4 ZFC3H1 EPG5 SEC62 SPATA12 STXBP4 SUGT1 SLC25A32 ERCC5
LONP2 MRPL19 ZNF346 SUV39H2 RPL36 ALS2 CPOX RRP8 SLU7 TP53RK RFC5 RPS6 EPRS1 WDR89 FN3KRP CRTC2 ERLEC1 WDR36 PNN RALBP1 NCAPG2

Experiment (factor, cell type, genome): ZBTB33 HCT116 HG19
